Relations of Homo sapiens EED in curated interaction databases, through Pathway Commons

EED interacts with ABCF1 (IntAct/BioGRID) [PMID 24457600, 26496610]; ACACA (BioGRID) [PMID 37689310]; ACACB (BioGRID) [PMID 37689310]; ACIN1 (BioGRID) [PMID 24457600]; ACTG1 (BioGRID) [PMID 24457600]; ADAM17 (BioGRID) [PMID 23317503]; ADAR (BioGRID) [PMID 24457600]; ADNP (BioGRID) [PMID 24457600]; AEBP2 (BIND/IntAct/DIP/BioGRID/HPRD) [PMID 15225548, 20075857, 21078963, 24981860, 26186194, 26496610 and 5 more]; AHCTF1 (BioGRID) [PMID 24457600]; ALYREF (BioGRID) [PMID 24457600]; ANXA5 (HPRD) [PMID 9584197]; API5 (BioGRID) [PMID 24457600]; APOBEC3B (BioGRID) [PMID 24457600]; AR (BioGRID) [PMID 24457600, 30628724]; ARGLU1 (BioGRID) [PMID 24457600, 37689310]; ARID1A (BioGRID) [PMID 24457600]; ARID4B (BioGRID) [PMID 24981860]; ASXL1 (IntAct/BioGRID) [PMID 22897849]; ATF2 (IntAct) [PMID 22439931]; BACH1 (BioGRID) [PMID 30891497]; BAHD1 (BioGRID) [PMID 33156908]; BAZ1B (BioGRID) [PMID 24457600]; BAZ2A (BioGRID) [PMID 24457600, 37689310]; BAZ2B (BioGRID) [PMID 37689310].
EED interacts with BCAS2 (BioGRID) [PMID 24457600]; BCL11A (BioGRID) [PMID 24981860]; BCOR (BioGRID) [PMID 24457600]; BMI1 (IntAct/BioGRID) [PMID 23238014, 24457600]; BPTF (BioGRID) [PMID 24457600, 24981860]; BRCA1 (BioGRID) [PMID 23624935]; BRD4 (BioGRID) [PMID 32416067]; BRIX1 (BioGRID) [PMID 24457600]; BRMS1L (BioGRID) [PMID 24981860]; BTRC (IntAct/BioGRID) [PMID 28514442, 33961781]; C17orf49 (BioGRID) [PMID 24981860]; C1QB (BioGRID) [PMID 24457600]; CASZ1 (BioGRID) [PMID 24457600]; CBX3 (BioGRID) [PMID 24457600]; CBX4 (BioGRID) [PMID 24457600]; CBX7 (BioGRID) [PMID 24457600]; CBX8 (BioGRID) [PMID 24457600]; CCDC71 (BioGRID) [PMID 24457600]; CCT2 (IntAct/BioGRID) [PMID 27705803]; CCT3 (IntAct/BioGRID) [PMID 27705803, 30021884]; CCT6A (IntAct/BioGRID) [PMID 27705803]; CCT7 (IntAct/BioGRID) [PMID 27705803]; CD6 (BioGRID) [PMID 33961781]; CDC5L (BioGRID) [PMID 24457600]; CDK2AP1 (BioGRID) [PMID 24981860].
EED interacts with CDK2AP2 (IntAct/BioGRID) [PMID 21900206]; CEBPZ (BioGRID) [PMID 24457600]; CENPC (BioGRID) [PMID 37689310]; CENPV (BioGRID) [PMID 24457600]; CFL1 (BioGRID) [PMID 24457600]; CHD2 (BioGRID) [PMID 24457600]; CHD3 (BioGRID) [PMID 24981860]; CHD4 (BioGRID) [PMID 24457600, 24981860]; CIT (BioGRID) [PMID 31586073]; CKAP5 (BioGRID) [PMID 24457600]; CLASRP (IntAct/BioGRID) [PMID 28514442]; CLK2 (BioGRID) [PMID 24457600]; CLK3 (BioGRID) [PMID 24457600]; CLTC (BioGRID) [PMID 24457600]; COP1 (HPRD) [PMID 17041588]; CPSF1 (BioGRID) [PMID 24457600]; CPSF6 (BioGRID) [PMID 24457600]; CPSF7 (BioGRID) [PMID 24457600]; CRNKL1 (BioGRID) [PMID 24457600]; CTCF (BioGRID) [PMID 24457600]; CTSL (IntAct/BioGRID) [PMID 21900206]; CUL1 (BioGRID) [PMID 24457600]; CUL4A (IntAct/BioGRID/HPRD) [PMID 17041588]; CUL4B (IntAct/HPRD) [PMID 17041588, 23238014]; CWC22 (BioGRID) [PMID 24457600].
EED interacts with DAD1 (BioGRID) [PMID 24457600]; DCAF13 (BioGRID) [PMID 24457600]; DCPS (BioGRID) [PMID 29478914]; DDA1 (BioGRID) [PMID 37689310]; DDB1 (IntAct/BioGRID) [PMID 17041588, 23238014]; DDOST (BioGRID) [PMID 24457600]; DDRGK1 (BioGRID) [PMID 32807901]; DDX10 (IntAct/BioGRID) [PMID 26496610]; DDX17 (BioGRID) [PMID 24457600]; DDX18 (BioGRID) [PMID 24457600]; DDX21 (IntAct/BioGRID) [PMID 24457600, 26496610]; DDX27 (BioGRID) [PMID 24457600]; DDX39A (BioGRID) [PMID 24457600]; DDX39B (BioGRID) [PMID 24457600]; DDX3X (BioGRID) [PMID 24457600]; DDX42 (BioGRID) [PMID 24457600]; DDX47 (BioGRID) [PMID 24457600]; DDX5 (BioGRID) [PMID 24457600, 27338022, 33754075]; DDX50 (BioGRID) [PMID 24457600]; DDX52 (BioGRID) [PMID 24457600]; DDX6 (BioGRID) [PMID 24457600]; DEK (BioGRID) [PMID 24457600]; DHX15 (BioGRID) [PMID 24457600]; DHX9 (BioGRID) [PMID 24457600]; DIDO1 (BioGRID) [PMID 24457600].
EED interacts with DKC1 (BioGRID) [PMID 24457600, 37689310]; DMWD (IntAct) [PMID 32814053]; DNAJC2 (DIP) [PMID 21179169]; DNAJC8 (BioGRID) [PMID 33957083]; DNMT1 (IntAct/BioGRID/HPRD) [PMID 16357870, 22094255]; DNMT3A (IntAct/BioGRID/HPRD) [PMID 16357870]; DNMT3B (IntAct/BioGRID/HPRD) [PMID 16357870, 22094255]; DSG2 (BioGRID) [PMID 24457600]; DSP (BioGRID) [PMID 24457600, 37689310]; DSTN (BioGRID) [PMID 24457600]; DTL (HPRD) [PMID 17041588]; DUSP23 (IntAct/BioGRID) [PMID 21900206]; DYNLL1 (BioGRID) [PMID 24457600]; DYNLL2 (BioGRID) [PMID 24457600]; E2F6 (BioGRID) [PMID 15536069]; EBNA1BP2 (BioGRID) [PMID 24457600]; EEF1B2 (BioGRID) [PMID 24457600]; EEF1D (BioGRID) [PMID 24457600]; EEF1G (BioGRID) [PMID 24457600]; EFTUD2 (BioGRID) [PMID 24457600]; EHMT1 (BioGRID) [PMID 22659877, 24457600]; EHMT2 (BioGRID) [PMID 24457600]; EIF3A (BioGRID) [PMID 24457600]; EIF3B (BioGRID) [PMID 24457600]; EIF4A3 (BioGRID) [PMID 24457600].
EED interacts with ELAVL1 (BioGRID) [PMID 24457600]; EMG1 (BioGRID) [PMID 24457600]; ENO1 (BioGRID) [PMID 24457600]; EP400 (BioGRID) [PMID 24457600]; EPC1 (BioGRID) [PMID 15536069]; EPC2 (BioGRID) [PMID 22659877]; EPOP (IntAct/BioGRID) [PMID 24981860, 26496610, 27705803]; ERH (BioGRID) [PMID 24457600]; ESR2 (BioGRID) [PMID 29509190]; EXOSC4 (BioGRID) [PMID 24457600]; EZH1 (BIND/IntAct/DIP/BioGRID/HPRD) [PMID 9566901, 9584197, 19026780, 19026781, 20075857, 20211142 and 5 more]; EZH2 (BIND/IntAct/DIP/BioGRID/HPRD) [PMID 9584197, 9584199, 9742080, 10581039, 11158321, 12435631 and 46 more]; FAM200C (IntAct/BioGRID) [PMID 21900206]; FASN (BioGRID) [PMID 24457600]; FBL (BioGRID) [PMID 24457600]; FBLN5 (BioGRID) [PMID 33961781]; FBXO11 (BioGRID) [PMID 24457600]; FBXW11 (IntAct/BioGRID) [PMID 28514442, 33961781]; FHL1 (IntAct/BioGRID) [PMID 21900206]; FLNA (BioGRID) [PMID 37689310]; FLOT1 (BioGRID) [PMID 24457600]; FLOT2 (BioGRID) [PMID 24457600]; FOXA1 (BioGRID) [PMID 24457600]; FSCN1 (BioGRID) [PMID 37689310]; FTSJ3 (BioGRID) [PMID 24457600].
EED interacts with FUBP1 (BioGRID) [PMID 24457600]; FUBP3 (BioGRID) [PMID 24457600]; GAPDH (BioGRID) [PMID 24457600]; GATA4 (BioGRID) [PMID 35182466]; GATAD1 (BioGRID) [PMID 24981860]; GATAD2A (BioGRID) [PMID 24981860]; GATAD2B (BioGRID) [PMID 24457600, 24981860]; GLRX3 (BioGRID) [PMID 30595380, 31527584]; GLYR1 (BioGRID) [PMID 24457600]; GNL3 (BioGRID) [PMID 24457600]; GRN (IntAct/BioGRID) [PMID 24457600, 32814053]; GTF2I (BioGRID) [PMID 24457600]; GTF3C1 (BioGRID) [PMID 24457600]; GTF3C3 (BioGRID) [PMID 24457600]; GTF3C4 (BioGRID) [PMID 24457600]; GTPBP4 (IntAct/BioGRID) [PMID 24457600, 26496610]; H1-0 (BioGRID) [PMID 24457600, 35271311]; H1-1 (BioGRID) [PMID 16431907]; H1-10 (BioGRID) [PMID 24457600]; H1-2 (BioGRID) [PMID 16431907, 24457600, 37689310]; H2AC11 (IntAct/DIP) [PMID 21179169]; H2AC13 (IntAct/DIP) [PMID 21179169]; H2AC15 (IntAct/DIP) [PMID 21179169]; H2AC16 (IntAct/DIP) [PMID 21179169]; H2AC17 (IntAct/DIP) [PMID 21179169].
EED interacts with H2BC10 (BioGRID) [PMID 34079125]; H2BC21 (BioGRID) [PMID 35271311]; H2BC4 (BioGRID) [PMID 34079125]; H2BC6 (BioGRID) [PMID 34079125]; H2BC7 (BioGRID) [PMID 34079125]; H2BC8 (BioGRID) [PMID 34079125]; H3-3A (BioGRID) [PMID 36089195]; H3-3B (BioGRID) [PMID 36089195]; H3-4 (BioGRID) [PMID 20974918]; H3C1 (BioGRID) [PMID 17210640, 34079125, 36089195]; H3C10 (BioGRID) [PMID 17210640, 34079125, 36089195]; H3C11 (BioGRID) [PMID 17210640, 34079125, 36089195]; H3C12 (BioGRID) [PMID 17210640, 34079125, 36089195]; H3C13 (IntAct) [PMID 20974918]; H3C14 (IntAct) [PMID 20974918]; H3C15 (IntAct) [PMID 20974918]; H3C2 (BioGRID) [PMID 17210640, 34079125, 36089195]; H3C3 (BioGRID) [PMID 17210640, 34079125, 36089195]; H3C4 (BioGRID) [PMID 17210640, 34079125, 36089195]; H3C6 (BioGRID) [PMID 17210640, 34079125, 36089195]; H3C7 (BioGRID) [PMID 17210640, 34079125, 36089195]; H3C8 (BioGRID) [PMID 17210640, 34079125, 36089195]; H4C1 (BioGRID) [PMID 24457600, 30804502]; H4C11 (BioGRID) [PMID 24457600, 30804502]; H4C12 (BioGRID) [PMID 24457600, 30804502].
EED interacts with H4C13 (BioGRID) [PMID 24457600, 30804502]; H4C14 (BioGRID) [PMID 24457600, 30804502]; H4C15 (BioGRID) [PMID 24457600, 30804502]; H4C16 (BioGRID) [PMID 24457600, 30804502]; H4C2 (BioGRID) [PMID 24457600, 30804502]; H4C3 (BioGRID) [PMID 24457600, 30804502]; H4C4 (BioGRID) [PMID 24457600, 30804502]; H4C5 (BioGRID) [PMID 24457600, 30804502]; H4C6 (BioGRID) [PMID 24457600, 30804502]; H4C8 (BioGRID) [PMID 24457600, 30804502]; H4C9 (BioGRID) [PMID 24457600, 30804502]; HCFC1 (BioGRID) [PMID 24457600]; HDAC1 (IntAct/BioGRID/HPRD) [PMID 10581039, 11124122, 22439931, 26496610]; HDAC2 (IntAct/DIP/BioGRID/HPRD) [PMID 10581039, 11124122, 12788942, 20075857, 24457600, 24981860 and 1 more]; HDAC3 (HPRD) [PMID 10581039]; HEATR1 (BioGRID) [PMID 24457600]; HIC1 (BioGRID) [PMID 22315224]; HJURP (BioGRID) [PMID 24981860]; HLX (IntAct) [PMID 23455154]; HMGA1 (BioGRID) [PMID 35271311]; HMGB2 (BioGRID) [PMID 24457600]; HMGN5 (BioGRID) [PMID 35271311]; HMGXB4 (BioGRID) [PMID 24981860]; HNF4A (BIND/BioGRID) [PMID 14988562, 25391650]; HNRNPA0 (BioGRID) [PMID 24457600].
EED interacts with HNRNPA1 (BioGRID) [PMID 24457600]; HNRNPA2B1 (BioGRID) [PMID 24457600]; HNRNPA3 (BioGRID) [PMID 24457600]; HNRNPAB (BioGRID) [PMID 24457600]; HNRNPC (BioGRID) [PMID 24457600]; HNRNPCL2 (BioGRID) [PMID 33961781]; HNRNPD (BioGRID) [PMID 24457600]; HNRNPDL (BioGRID) [PMID 24457600]; HNRNPF (BioGRID) [PMID 24457600]; HNRNPH1 (BioGRID) [PMID 24457600]; HNRNPH2 (BioGRID) [PMID 24457600]; HNRNPH3 (BioGRID) [PMID 24457600]; HNRNPK (BioGRID) [PMID 24457600]; HNRNPL (BioGRID) [PMID 24457600]; HNRNPM (BioGRID) [PMID 24457600]; HNRNPR (BioGRID) [PMID 24457600]; HNRNPU (BioGRID) [PMID 24457600]; HNRNPUL1 (BioGRID) [PMID 24457600]; HNRNPUL2 (BioGRID) [PMID 24457600]; HOXB13 (BioGRID) [PMID 24457600]; HP1BP3 (BioGRID) [PMID 24457600]; HSP90AB1 (BioGRID) [PMID 24457600]; HSP90B1 (BioGRID) [PMID 24457600]; HSPA5 (BioGRID) [PMID 24457600]; HSPA8 (BioGRID) [PMID 24457600].
EED interacts with HSPA9 (BioGRID) [PMID 24457600]; HSPD1 (BioGRID) [PMID 24457600]; ILF2 (BioGRID) [PMID 24457600]; ILF3 (BioGRID) [PMID 24457600]; IMP3 (BioGRID) [PMID 24457600]; INTS1 (BioGRID) [PMID 24457600]; INTS3 (BioGRID) [PMID 24457600]; INTU (IntAct/BioGRID) [PMID 28514442]; ITGA4 (BIND/BioGRID/HPRD) [PMID 9765275]; ITGAE (BIND/BioGRID/HPRD) [PMID 9765275]; ITGB7 (BIND/BioGRID/HPRD) [PMID 9765275]; JARID2 (IntAct/DIP/BioGRID) [PMID 20075857, 24981860, 26496610, 27705803, 29348366]; JPH3 (IntAct) [PMID 32814053]; JUP (BioGRID) [PMID 24457600]; KCNMA1 (BioGRID) [PMID 24457600]; KDM1A (BioGRID) [PMID 24457600]; KDM2A (BioGRID) [PMID 24457600]; KDM5A (BioGRID) [PMID 18483221]; KHSRP (BioGRID) [PMID 24457600]; KIF1B (IntAct) [PMID 32814053]; KIF20A (BioGRID) [PMID 24457600]; KIF4A (BioGRID) [PMID 24457600]; KMT5A (BioGRID) [PMID 12351676]; KPNB1 (BioGRID) [PMID 24457600]; KPRP (BioGRID) [PMID 37689310].
EED interacts with KRT1 (BioGRID) [PMID 24457600]; KRT18 (BioGRID) [PMID 24457600]; KRT19 (BioGRID) [PMID 24457600]; KRT2 (BioGRID) [PMID 24457600]; KRT6A (BioGRID) [PMID 24457600]; KRT8 (BioGRID) [PMID 24457600]; LBR (BioGRID) [PMID 24457600]; LCOR (IntAct/BioGRID) [PMID 24981860, 26496610, 27705803]; LIG3 (BioGRID) [PMID 24457600]; LIN37 (BioGRID) [PMID 24981860]; LIN9 (BioGRID) [PMID 24981860]; LMNA (BioGRID) [PMID 24457600]; LMNB1 (BioGRID) [PMID 24457600]; LMNB2 (BioGRID) [PMID 24457600]; LUC7L3 (BioGRID) [PMID 24457600]; MACROH2A1 (BioGRID) [PMID 24457600, 28242625]; MACROH2A2 (BioGRID) [PMID 24457600]; MAGOHB (BioGRID) [PMID 24457600]; MAGT1 (BioGRID) [PMID 24457600]; MAP1B (BioGRID) [PMID 24457600]; MAP1LC3B (IntAct/BioGRID) [PMID 21900206]; MATR3 (BioGRID) [PMID 24457600]; MBD2 (BioGRID) [PMID 24981860]; MBD3 (BioGRID) [PMID 24981860]; MCCC2 (BioGRID) [PMID 37689310].
EED interacts with MDC1 (BioGRID) [PMID 24457600]; MDM2 (BioGRID) [PMID 26748827]; MEN1 (BioGRID) [PMID 24457600]; MGA (BioGRID) [PMID 24457600]; MRE11 (BioGRID) [PMID 24457600]; MRPL20 (BioGRID) [PMID 24457600]; MTA1 (BioGRID) [PMID 24457600, 24981860]; MTA2 (BioGRID) [PMID 24981860]; MTA3 (BioGRID) [PMID 24981860]; MTF2 (IntAct/BioGRID) [PMID 24981860, 26496610, 27705803]; MTREX (BioGRID) [PMID 24457600]; MTX2 (IntAct/BioGRID) [PMID 30021884]; MYBBP1A (BioGRID) [PMID 24457600]; MYBL2 (BioGRID) [PMID 24981860]; MYC (BioGRID) [PMID 35013218]; MYCN (BioGRID) [PMID 35013218]; MYEF2 (BioGRID) [PMID 24457600]; MYH10 (BioGRID) [PMID 24457600]; MYH9 (BioGRID) [PMID 24457600]; NAA40 (BioGRID) [PMID 24457600]; NAT10 (BioGRID) [PMID 24457600]; NBR1 (BioGRID) [PMID 33226137]; NCBP1 (BioGRID) [PMID 24457600]; NCL (BioGRID) [PMID 24457600]; NDRG1 (BioGRID) [PMID 24457600].
EED interacts with NF2 (IntAct) [PMID 32814053]; NFIB (BioGRID) [PMID 24457600]; NIFK (BioGRID) [PMID 24457600]; NIPBL (BioGRID) [PMID 24457600]; NOC2L (IntAct/BioGRID) [PMID 24457600, 26496610]; NOL10 (BioGRID) [PMID 24457600]; NOL11 (BioGRID) [PMID 24457600]; NOL6 (BioGRID) [PMID 24457600]; NOLC1 (BioGRID) [PMID 24457600]; NOM1 (BioGRID) [PMID 24457600]; NONO (BioGRID) [PMID 24457600]; NOP2 (IntAct/BioGRID) [PMID 24457600, 26496610]; NOP56 (BioGRID) [PMID 24457600]; NOP58 (BioGRID) [PMID 24457600]; NPM3 (BioGRID) [PMID 24457600]; NR2C2 (IntAct/BioGRID) [PMID 26496610]; NRDE2 (BioGRID) [PMID 24457600]; NUCKS1 (BioGRID) [PMID 35271311]; NUDT21 (IntAct/BioGRID) [PMID 21900206]; NUMA1 (BioGRID) [PMID 24457600, 35271311]; NUP107 (BioGRID) [PMID 24457600]; NUP133 (BioGRID) [PMID 24457600]; NUP160 (BioGRID) [PMID 24457600]; NUP188 (BioGRID) [PMID 24457600]; NUP205 (BioGRID) [PMID 24457600].
EED interacts with NUP210 (BioGRID) [PMID 24457600]; NUP85 (BioGRID) [PMID 24457600]; NUP93 (BioGRID) [PMID 24457600]; NUP98 (BioGRID) [PMID 24457600]; NUPR1 (BioGRID) [PMID 32780723]; NXF1 (BioGRID) [PMID 24457600]; ONECUT1 (BIND) [PMID 14988562]; OSTC (BioGRID) [PMID 24457600]; PABPN1 (BioGRID) [PMID 24457600]; PAWR (BioGRID) [PMID 24457600]; PBRM1 (BioGRID) [PMID 24457600]; PCBP1 (BioGRID) [PMID 24457600]; PCBP2 (BioGRID) [PMID 24457600]; PCCB (BioGRID) [PMID 37689310]; PCGF1 (BioGRID) [PMID 24457600]; PCGF2 (BioGRID) [PMID 24457600]; PCGF6 (BioGRID) [PMID 24457600]; PDCD11 (BioGRID) [PMID 24457600]; PDS5A (BioGRID) [PMID 24457600]; PDS5B (BioGRID) [PMID 24457600]; PHB1 (BioGRID) [PMID 24457600]; PHB2 (BioGRID) [PMID 24457600]; PHC1 (BioGRID) [PMID 24457600]; PHC2 (BioGRID) [PMID 24457600]; PHC3 (BioGRID) [PMID 24457600].
EED interacts with PHF1 (IntAct/BioGRID) [PMID 18285464, 23273982, 24981860, 26496610, 27705803, 29846670 and 1 more]; PHF19 (IntAct/BioGRID) [PMID 21143197, 23104054, 24981860, 26496610, 27705803, 28514442 and 1 more]; PJA1 (BioGRID) [PMID 21513699]; PKP2 (BioGRID) [PMID 24457600]; PKP3 (BioGRID) [PMID 24457600]; PLEC (BioGRID) [PMID 24457600]; PLEKHA4 (BioGRID) [PMID 31091453]; PLK1 (IntAct/BioGRID) [PMID 26496610]; PNKP (BioGRID) [PMID 24457600]; PNO1 (BioGRID) [PMID 24457600]; POGZ (BioGRID) [PMID 24457600]; POLR2A (BioGRID) [PMID 24457600]; PPIB (BioGRID) [PMID 24457600]; PPP1CA (BioGRID) [PMID 12788942]; PPP1CB (BioGRID) [PMID 24457600]; PPP1R8 (BioGRID/HPRD) [PMID 12788942, 17804093]; PPP2R2A (BioGRID) [PMID 37689310]; PPP2R5A (BioGRID) [PMID 24457600]; PPWD1 (BioGRID) [PMID 24457600]; PRDM14 (BioGRID) [PMID 23280602]; PRDM2 (BioGRID) [PMID 37689310]; PRDX4 (BioGRID) [PMID 24457600]; PRKCQ (BioGRID) [PMID 24457600]; PRKDC (BioGRID) [PMID 24457600]; PRKN (IntAct/BioGRID) [PMID 32814053, 35256949, 35509820].
EED interacts with PRPF19 (BioGRID) [PMID 24457600]; PRPF38A (BioGRID) [PMID 24457600]; PRPF40A (BioGRID) [PMID 24457600]; PRPF6 (BioGRID) [PMID 24457600]; PRPF8 (BioGRID) [PMID 24457600]; PSMD10 (BioGRID) [PMID 24457600]; PSPC1 (BioGRID) [PMID 24457600]; PTBP1 (BioGRID) [PMID 24457600]; PUF60 (BioGRID) [PMID 24457600]; PUM3 (BioGRID) [PMID 24457600]; PWP2 (BioGRID) [PMID 24457600]; PWWP2A (BioGRID) [PMID 24981860]; RAB14 (BioGRID) [PMID 24457600]; RAB1B (BioGRID) [PMID 24457600]; RAB5B (BioGRID) [PMID 24457600]; RAB7A (BioGRID) [PMID 24457600]; RAC1 (BioGRID) [PMID 24457600]; RACK1 (IntAct/DIP/BioGRID) [PMID 20080539, 37689310]; RAD21 (BioGRID) [PMID 24457600]; RAD50 (BioGRID) [PMID 24457600]; RALY (BioGRID) [PMID 24457600]; RAN (BioGRID) [PMID 24457600]; RANBP2 (BioGRID) [PMID 24457600]; RBBP4 (IntAct/DIP/BioGRID/HPRD) [PMID 12435631, 15225548, 15385962, 20075857, 21078963, 24981860 and 6 more]; RBBP6 (BioGRID) [PMID 37689310].
EED interacts with RBBP7 (IntAct/DIP/BioGRID) [PMID 12435631, 20075857, 24981860, 26186194, 26496610, 27705803 and 2 more]; RBL1 (BioGRID) [PMID 37689310]; RBM11 (BioGRID) [PMID 37689310]; RBM12B (BioGRID) [PMID 24457600]; RBM14 (BioGRID) [PMID 24457600]; RBM15 (BioGRID) [PMID 24457600]; RBM25 (BioGRID) [PMID 24457600]; RBM28 (BioGRID) [PMID 24457600]; RBM39 (BioGRID) [PMID 24457600]; RBM4 (BioGRID) [PMID 24457600]; RBMX (BioGRID) [PMID 24457600]; RBX1 (IntAct) [PMID 23238014]; RCL1 (BioGRID) [PMID 24457600]; RFC5 (BioGRID) [PMID 24457600]; RIF1 (BioGRID) [PMID 24457600]; RING1 (BioGRID) [PMID 24457600]; RMDN1 (BioGRID) [PMID 24981860]; RNF11 (IntAct) [PMID 32814053]; RNF2 (IntAct/BioGRID) [PMID 23238014, 24457600]; RPL11 (BioGRID) [PMID 24457600]; RPL12 (BioGRID) [PMID 24457600]; RPL13A (BioGRID) [PMID 24457600]; RPL14 (BioGRID) [PMID 24457600]; RPL18 (BioGRID) [PMID 24457600]; RPL18A (BioGRID) [PMID 24457600].
EED interacts with RPL22 (BioGRID) [PMID 24457600]; RPL23 (BioGRID) [PMID 24457600]; RPL23A (BioGRID) [PMID 24457600]; RPL24 (BioGRID) [PMID 24457600]; RPL27A (BioGRID) [PMID 24457600]; RPL29 (BioGRID) [PMID 24457600]; RPL3 (BioGRID) [PMID 24457600]; RPL30 (BioGRID) [PMID 24457600]; RPL31 (BioGRID) [PMID 24457600]; RPL7 (BioGRID) [PMID 24457600]; RPL7A (BioGRID) [PMID 24457600]; RPL8 (BioGRID) [PMID 24457600]; RPL9 (IntAct/BioGRID) [PMID 24457600, 26496610]; RPL9P7 (IntAct/BioGRID) [PMID 24457600, 26496610]; RPL9P8 (IntAct/BioGRID) [PMID 24457600, 26496610]; RPN1 (BioGRID) [PMID 24457600]; RPN2 (BioGRID) [PMID 24457600]; RPS10 (IntAct/BioGRID) [PMID 21900206]; RPS11 (BioGRID) [PMID 24457600]; RPS14 (BioGRID) [PMID 24457600]; RPS16 (BioGRID) [PMID 24457600]; RPS23 (BioGRID) [PMID 24457600]; RPS24 (BioGRID) [PMID 24457600]; RPS26 (BioGRID) [PMID 24457600]; RPS27A (BioGRID) [PMID 24457600].
EED interacts with RPS28 (BioGRID) [PMID 24457600]; RPS3 (BioGRID) [PMID 24457600]; RPS4X (BioGRID) [PMID 24457600]; RPS7 (BioGRID) [PMID 24457600]; RPS8 (BioGRID) [PMID 24457600]; RRP12 (BioGRID) [PMID 24457600]; RRP9 (IntAct/BioGRID) [PMID 26496610]; RRS1 (BioGRID) [PMID 37689310]; RSL1D1 (BioGRID) [PMID 24457600]; RUVBL1 (BioGRID) [PMID 24457600]; RUVBL2 (BioGRID) [PMID 24457600]; RYBP (BioGRID) [PMID 24457600]; S100A7 (IntAct/BioGRID) [PMID 27705803]; SAFB (BioGRID) [PMID 24457600]; SAFB2 (BioGRID) [PMID 24457600]; SAP130 (BioGRID) [PMID 24981860]; SAP30 (BioGRID) [PMID 24981860]; SCAF4 (BioGRID) [PMID 24457600]; SEC61B (HPRD) [PMID 17041588]; SELENBP1 (IntAct/BioGRID) [PMID 21900206, 24457600]; SENP3 (BioGRID) [PMID 33961781]; SEPTIN9 (BioGRID) [PMID 24457600]; SF1 (BioGRID) [PMID 24457600]; SF3A1 (BioGRID) [PMID 24457600]; SF3A3 (BioGRID) [PMID 24457600].
EED interacts with SF3B1 (BioGRID) [PMID 24457600]; SF3B3 (BioGRID) [PMID 24457600]; SF3B6 (BioGRID) [PMID 24457600]; SFPQ (BioGRID) [PMID 24457600]; SHPRH (BioGRID) [PMID 24981860]; SIN3A (BioGRID) [PMID 24457600, 24981860]; SIRT1 (IntAct/BioGRID) [PMID 22094255, 34163012]; SKIDA1 (BioGRID) [PMID 33961781]; SKP1 (BioGRID) [PMID 24457600]; SLC25A3 (BioGRID) [PMID 24457600]; SLC25A5 (BioGRID) [PMID 24457600]; SLTM (BioGRID) [PMID 24457600]; SMARCA1 (BioGRID) [PMID 24457600, 24981860]; SMARCA2 (BioGRID) [PMID 24457600]; SMARCA4 (BioGRID) [PMID 24457600]; SMARCA5 (BioGRID) [PMID 24457600, 24981860]; SMARCC1 (BioGRID) [PMID 24457600]; SMARCC2 (BioGRID) [PMID 24457600]; SMC1A (BioGRID) [PMID 24457600]; SMC3 (BioGRID) [PMID 24457600]; SMCHD1 (BioGRID) [PMID 24457600]; SMPD3 (IntAct/DIP/BioGRID) [PMID 20080539]; SMPD4 (BioGRID) [PMID 24457600]; SMYD3 (BioGRID) [PMID 22659877]; SNCA (IntAct) [PMID 32814053].
EED interacts with SNRNP200 (BioGRID) [PMID 24457600]; SNRNP70 (BioGRID) [PMID 24457600]; SNRPA (BioGRID) [PMID 24457600]; SNRPA1 (BioGRID) [PMID 24457600]; SNRPD1 (BioGRID) [PMID 24457600]; SNRPD2 (BioGRID) [PMID 24457600]; SNRPD3 (BioGRID) [PMID 24457600]; SNRPF (BioGRID) [PMID 24457600]; SNU13 (BioGRID) [PMID 24457600]; SON (BioGRID) [PMID 24457600]; SPEN (BioGRID) [PMID 24457600]; SPOUT1 (BioGRID) [PMID 24457600]; SPRED1 (IntAct) [PMID 32814053]; SRP14 (BioGRID) [PMID 24457600]; SRPK2 (BioGRID) [PMID 26167880]; SRRM1 (BioGRID) [PMID 37689310]; SRRM2 (BioGRID) [PMID 24457600, 37689310]; SRRT (BioGRID) [PMID 24457600]; SRSF1 (BioGRID) [PMID 24457600]; SRSF10 (BioGRID) [PMID 24457600]; SRSF2 (BioGRID) [PMID 24457600]; SRSF3 (BioGRID) [PMID 24457600]; SRSF6 (BioGRID) [PMID 24457600]; SRSF7 (BioGRID) [PMID 24457600, 37689310]; SRSF8 (BioGRID) [PMID 24457600].
EED interacts with SRSF9 (BioGRID) [PMID 24457600]; SS18 (BioGRID) [PMID 22439931]; SSRP1 (BioGRID) [PMID 24457600, 35271311]; SSX2 (BioGRID) [PMID 22439931]; SSX2B (BioGRID) [PMID 22439931]; STAG1 (BioGRID) [PMID 24457600]; STRBP (BioGRID) [PMID 24457600]; SUDS3 (BioGRID) [PMID 24981860]; SUPT16H (BioGRID) [PMID 24457600, 37689310]; SUPT6H (BioGRID) [PMID 24457600]; SUZ12 (BIND/IntAct/DIP/BioGRID/HPRD) [PMID 12435631, 15225548, 15385962, 18285464, 18483221, 19026780 and 24 more]; SYNCRIP (BioGRID) [PMID 24457600]; TAF15 (BioGRID) [PMID 24457600]; TARDBP (IntAct/BioGRID) [PMID 24457600, 32814053]; TBL3 (BioGRID) [PMID 24457600]; TCEA1 (IntAct/BioGRID) [PMID 26496610]; TCERG1 (BioGRID) [PMID 24457600]; TCOF1 (BioGRID) [PMID 24457600, 37689310]; TERF2IP (BioGRID) [PMID 34079125]; TFAM (BioGRID) [PMID 24457600]; TFAP2A (IntAct/BioGRID) [PMID 26496610]; TGS1 (BioGRID/HPRD) [PMID 12943661]; THOC2 (BioGRID) [PMID 24457600]; TLE1 (IntAct) [PMID 22439931]; TLE2 (HPRD) [PMID 17041588].
EED interacts with TM7SF2 (BioGRID) [PMID 24457600]; TMPO (BioGRID) [PMID 24457600]; TNF (IntAct/DIP) [PMID 20080539]; TNFRSF1A (DIP) [PMID 20080539]; TOP1 (BioGRID) [PMID 24457600]; TOP2A (BioGRID) [PMID 37689310]; TP53BP1 (BioGRID) [PMID 24457600]; TPR (BioGRID) [PMID 24457600]; TRA2A (BioGRID) [PMID 24457600]; TRA2B (BioGRID) [PMID 24457600]; TRIM28 (BioGRID) [PMID 24457600]; TRIM55 (BioGRID) [PMID 31391242]; TRIM63 (BioGRID) [PMID 31391242]; TRIM67 (BioGRID) [PMID 36215168]; TRIP12 (BioGRID) [PMID 24457600]; TRRAP (BioGRID) [PMID 24457600]; TSC22D1 (IntAct/BioGRID) [PMID 21900206]; TUBA1B (BioGRID) [PMID 24457600]; TUBA1C (IntAct/BioGRID) [PMID 27705803]; TXNDC5 (BioGRID) [PMID 24457600]; TXNL1 (BioGRID) [PMID 37689310]; U2AF2 (BioGRID) [PMID 24457600]; UBE2W (IntAct/BioGRID) [PMID 21900206]; UHRF2 (BioGRID) [PMID 27114453]; UROS (BioGRID) [PMID 26186194, 33961781].
EED interacts with USP36 (BioGRID) [PMID 37689310]; USP7 (BioGRID) [PMID 20800574, 24457600, 33849069]; UTP14A (BioGRID) [PMID 24457600]; UTP20 (BioGRID) [PMID 24457600]; VARS1 (BioGRID) [PMID 24457600]; VAV1 (BioGRID) [PMID 15882624]; VHL (IntAct) [PMID 32814053]; VRK1 (BioGRID) [PMID 35271311]; VTN (BioGRID) [PMID 24457600]; VWC2L (BioGRID) [PMID 33961781]; WBP11 (BioGRID) [PMID 37689310]; WDR3 (BioGRID) [PMID 24457600]; WDTC1 (BioGRID) [PMID 37689310]; WIZ (BioGRID) [PMID 24457600]; XRCC1 (BioGRID) [PMID 24457600]; XRCC5 (BioGRID) [PMID 24457600]; XRCC6 (BioGRID) [PMID 24457600]; YY1 (BIND/BioGRID/HPRD) [PMID 11158321, 14610174]; ZBTB2 (BioGRID) [PMID 33301849]; ZC3H13 (BioGRID) [PMID 37689310]; ZCCHC17 (BioGRID) [PMID 37689310]; ZFP42 (BioGRID) [PMID 21530438]; ZMYM2 (BioGRID) [PMID 24457600]; ZNF280C (BioGRID) [PMID 37689310]; ZNF326 (BioGRID) [PMID 24457600].
EED interacts with ZNF512B (BioGRID) [PMID 24981860]; ZNF638 (BioGRID) [PMID 24457600]; ZNF687 (BioGRID) [PMID 24457600]; ZRANB1 (BioGRID) [PMID 35944360].
EED is in a complex with AEBP2 (IntAct/CORUM) [PMID 12351676, 14681455, 27121947, 29348366, 33514705, 34680880]; CUL4A (CORUM) [PMID 17041588]; DDB1 (CORUM) [PMID 17041588]; EPOP (IntAct) [PMID 14681455, 33514705, 35800061]; EZH1 (IntAct) [PMID 14681455, 33514705, 34680880, 35800061]; EZH2 (IntAct/CORUM) [PMID 9584199, 11158321, 12351676, 12435631, 14681455, 15684044 and 7 more]; HIC1 (CORUM) [PMID 22315224]; JARID2 (IntAct) [PMID 14681455, 27121947, 29348366, 33514705, 34680880]; LCOR (IntAct) [PMID 14681455, 33514705, 35800061]; MTF2 (IntAct) [PMID 14681455, 33514705, 35800061]; PHF1 (IntAct) [PMID 14681455, 33514705, 35800061]; PHF19 (IntAct/CORUM) [PMID 14681455, 21143197, 22315224, 33514705, 35800061]; RBBP4 (IntAct/CORUM) [PMID 12351676, 12435631, 14681455, 27121947, 29348366, 33514705 and 2 more]; RBBP7 (IntAct/CORUM) [PMID 12435631, 14681455, 29348366, 33514705, 34680880, 35800061]; SIRT1 (CORUM) [PMID 15684044]; SUZ12 (IntAct/CORUM) [PMID 12351676, 12435631, 14681455, 15882624, 22315224, 27121947 and 4 more]; YY1 (CORUM) [PMID 11158321].